Regulator: Zfhx3 (zinc finger homeobox 3)
Species: Mus musculus
Database: RegNetwork

Targets (3):
- Nes (nestin)
- Neurod1 (neurogenic differentiation 1)
- Pou5f1 (POU domain, class 5, transcription factor 1)
